Gene set: Motor Cortex-cluster-VIP+ CHRNA2+ Layer 1-3 GABAergic Neuron
Species: Homo sapiens
Database: Enrichr library Azimuth 2023
Set type: marker genes of a cell type
Resource: https://azimuth.hubmapconsortium.org/

Genes (9):
CALB2, CDH20, CHRNA2, CNTNAP4, DPP6, LYPD1, PPP1R1C, SLC7A11, VIP
